GO term: 1-acylglycerophosphocholine O-acyltransferase activity
Species: Bos taurus
Database: Gene Ontology annotations
Description: Catalysis of the reaction: 1-acyl-sn-glycero-3-phosphocholine + acyl-CoA = phosphatidylcholine + CoA.
Identifier: GO:0047184
Parent terms: is a acyltransferase activity, transferring groups other than amino-acyl groups
Aspect: molecular function
Evidence codes: IBA biological aspect of ancestor; IEA electronic annotation; ISS sequence or structural similarity

Genes annotated directly (2):
- PRDX6 (peroxiredoxin 6): enables, IEA; ISS
- LPCAT3 (lysophosphatidylcholine acyltransferase 3): enables, IEA; IBA; ISS

Genes annotated directly: enables, IEA (7):
F1N7P3 LPCAT1 LPCAT2 LPCAT4 A0ABI0P1I9 MBOAT2 MBOAT7
